# TG(15:0/20:4(5Z,8Z,11Z,14Z)/20:3n6)

Organism: Homo sapiens
Source: Harmonizome dataset HMDB Metabolites of Enzymes
Set type: metabolite
Association: protein-metabolite associations by manual literature curation
Measurement: association by literature curation

Genes (34):
APOC3, APOA5, LPL, LIPF, PNLIPRP2, DGAT2, LIPA, CES1, PNPLA3, LIPE, PNPLA4, SLC27A1, CPT1A, MOGAT3, MOGAT1, MGLL, CPT2, LIPG, MOGAT2, MTTP, PNLIP, APOA1, P4HB, APOB, CPT1B,
CD36, LIPC, CETP, CEL, APOA4, PLB1, PNLIPRP1, APOE, DGAT1

Link: http://www.hmdb.ca/metabolites/HMDB43528
